# TG(22:2(13Z,16Z)/14:0/22:5(4Z,7Z,10Z,13Z,16Z))

Organism: Homo sapiens
Source: Harmonizome dataset HMDB Metabolites of Enzymes
Set type: metabolite
Association: protein-metabolite associations by manual literature curation
Measurement: association by literature curation

Genes (34):
- LPL (lipoprotein lipase)
- APOA5 (apolipoprotein A5)
- CPT1B (carnitine palmitoyltransferase 1B)
- CPT1A (carnitine palmitoyltransferase 1A)
- CES1 (carboxylesterase 1)
- PNPLA3 (patatin like domain 3, 1-acylglycerol-3-phosphate O-acyltransferase)
- LIPG (lipase G, endothelial type)
- MOGAT3 (monoacylglycerol O-acyltransferase 3)
- CPT2 (carnitine palmitoyltransferase 2)
- DGAT1 (diacylglycerol O-acyltransferase 1)
- DGAT2 (diacylglycerol O-acyltransferase 2)
- CETP (cholesteryl ester transfer protein)
- PNLIPRP1 (pancreatic lipase related protein 1)
- PNPLA4 (patatin like domain 4, phospholipase and triacylglycerol lipase)
- MGLL (monoglyceride lipase)
- LIPA (lipase A, lysosomal acid type)
- PLB1 (phospholipase B1)
- APOA1 (apolipoprotein A1)
- MOGAT2 (monoacylglycerol O-acyltransferase 2)
- APOE (apolipoprotein E)
- MOGAT1 (monoacylglycerol O-acyltransferase 1)
- LIPF (lipase F, gastric type)
- CD36 (CD36 molecule (CD36 blood group))
- APOC3 (apolipoprotein C3)
- CEL (carboxyl ester lipase)
- APOB (apolipoprotein B)
- SLC27A1 (solute carrier family 27 member 1)
- P4HB (prolyl 4-hydroxylase subunit beta)
- LIPE (lipase E, hormone sensitive type)
- APOA4 (apolipoprotein A4)
- MTTP (microsomal triglyceride transfer protein)
- LIPC (lipase C, hepatic type)
- PNLIP (pancreatic lipase)
- PNLIPRP2 (pancreatic lipase related protein 2 (gene/pseudogene))

Link: http://www.hmdb.ca/metabolites/HMDB54343
